# Cardiotoxicity

Organism: Rattus norvegicus
Source: Rat Genome Database disease ontology annotations
Evidence codes: IDA direct assay; IEP expression pattern; ISO sequence orthology

Damage to the heart or its function secondary to exposure to toxic substances such as drugs used in CHEMOTHERAPY; IMMUNOTHERAPY; or RADIATION.

Genes annotated directly (32):
- Acacb (acetyl-CoA carboxylase beta): IEP PMID:30644033
- Agt (angiotensinogen): ISO from CTD PMID:33676887
- Bach1 (BACH transcriptional regulator 1): ISO from CTD PMID:38573338
- Bche (butyrylcholinesterase): ISO from CTD PMID:26145887
- Bmp2 (bone morphogenetic protein 2): ISO from CTD PMID:29800642
- Cat (catalase): ISO from CTD PMID:35792220
- Ccl2 (C-C motif chemokine ligand 2): ISO from CTD PMID:29959987
- Cpt1a (carnitine palmitoyltransferase 1A): IEP PMID:30644033
- Csf1 (colony stimulating factor 1): ISO from CTD PMID:32068018
- Fas (Fas cell surface death receptor): ISO from CTD PMID:34713381
- Faslg (Fas ligand): ISO from CTD PMID:34713381
- Fto (FTO, alpha-ketoglutarate dependent dioxygenase): IDA PMID:35462195
- Grk2 (G protein-coupled receptor kinase 2): ISO from CTD PMID:39914624
- Hbegf (heparin-binding EGF-like growth factor): ISO from CTD PMID:29305325
- Il1b (interleukin 1 beta): ISO from CTD PMID:32068018
- Kcnn2 (potassium calcium-activated channel subfamily N member 2): ISO from CTD PMID:32909839
- Mettl14 (methyltransferase 14, N6-adenosine-methyltransferase non-catalytic subunit): ISO from CTD PMID:34648132
- Mir143 (microRNA 143): ameliorates, ISO PMID:32170053
- Mir208a (microRNA 208a): ISO from CTD PMID:26454886
- Mlycd (malonyl-CoA decarboxylase): IEP PMID:30644033
- Nos2 (nitric oxide synthase 2): ISO PMID:10871338
- Nos3 (nitric oxide synthase 3): treatment, ISO PMID:26345518
- Nppb (natriuretic peptide B): ISO from CTD PMID:29959987
- Nrg1 (neuregulin 1): ISO from CTD PMID:29305325
- Prkaa2 (protein kinase AMP-activated catalytic subunit alpha 2): IEP PMID:30644033
- Rac1 (Rac family small GTPase 1): ISO from CTD PMID:28710503
- Rarg (retinoic acid receptor, gamma): ISO from CTD PMID:26237429
- Rnf10 (ring finger protein 10): ISO from CTD PMID:36740146
- Sirt6 (sirtuin 6): ISO from CTD PMID:34713381
- Tlr2 (toll-like receptor 2): ISO from CTD PMID:29959987
- Tnf (tumor necrosis factor): ISO from CTD PMID:29959987
- Tp53 (tumor protein p53): ISO from CTD PMID:30009776

Further genes annotated to more specific terms (4):
Abcb1a, Acvr2b, Capn2, Ercc2

Identifier: DOID:9002371
Synonyms: Cardiac Toxicities; Cardiac Toxicity; Cardiotoxicities
Parent terms: is a Radiation Injuries; is a Pathologic Processes; is a Drug-Related Side Effects and Adverse Reactions
Child terms with annotated genes: Anthracycline-induced Cardiotoxicity (4)
